Organism: Gallus gallus
Source: Gene Ontology annotations
Aspect: biological process
Evidence codes: IBA biological aspect of ancestor; IEA electronic annotation

Genes annotated directly (3):
- CENPF (centromere protein F): involved in, IBA; IEA
- KIF14 (kinesin family member 14): involved in, IEA
- MARK3 (microtubule affinity regulating kinase 3): involved in, IEA

Further genes annotated to more specific terms (59):
TICRR, CDK5RAP3, PLK1, WEE1, FZR1, GPR132, VPS4B, VPS4A, GLTSCR2, MSH6, PABIR1, UIMC1, AVEN, CCND1, STOX1, CHMP4C, PMS2, ZNF830, HUS1, ZFYVE19, BLM, TAOK3, RCC2, RRM2B, MRNIP,
BRE, RINT1, RRM1, BRCA1, TAOK1, MIIP, ATR, BRCC3, CLSPN, NBN, FBXO5, CDK1, FHL1, CHEK1, TOPBP1, CDC25A, ATM, RAD21, MRE11, PINX1, RAD17, RAD51B, DTL, RAB11A, CHFR,
DONSON, MBTPS1, ABRAXAS1, NABP2, STK35, PDIK1L, LOC426385, NABP1, INTS3

GO term: regulation of G2/M transition of mitotic cell cycle
Any signaling pathway that modulates the activity of a cell cycle cyclin-dependent protein kinase to modulate the switch from G2 phase to M phase of the mitotic cell cycle.
Identifier: GO:0010389
Synonyms: regulation of mitotic entry
Parent terms: is a regulation of mitotic cell cycle phase transition; is a regulation of cell cycle G2/M phase transition
Regulates: regulates G2/M transition of mitotic cell cycle
Child terms with annotated genes: positive regulation of G2/M transition of mitotic cell cycle (11); negative regulation of G2/M transition of mitotic cell cycle (49)
